Gene list: TGFB1
Species: Homo sapiens
Database: Enrichr library BioPlex 2017
Set type: proteins that physically interact with the named protein or belong to its complex
Resource: http://bioplex.hms.harvard.edu/

Genes (10):
- DEFA1 (defensin alpha 1)
- ERP44 (endoplasmic reticulum protein 44)
- LAMC1 (laminin subunit gamma 1)
- LRRC32 (leucine rich repeat containing 32)
- NICOL1 (NELL2 interacting cell ontogeny regulator 1)
- NMT1 (N-myristoyltransferase 1)
- NMT2 (N-myristoyltransferase 2)
- NRROS (negative regulator of reactive oxygen species)
- PLA2G10 (phospholipase A2 group X)
- UBR1 (ubiquitin protein ligase E3 component n-recognin 1)
